GO term: cofilin-actin rod
Species: Rattus norvegicus
Database: Gene Ontology annotations
Description: A cellular structure consisting of parallel, hexagonally arranged actin tubules, comprising filamentous actin and disulfide cross-linked cofilin multimers.
Identifier: GO:0090732
Parent terms: is a actin rod
Aspect: cellular component
Evidence codes: IDA direct assay

Genes annotated directly (1):
- Cfl1 (cofilin 1): located in, IDA PMID:24760020
